Disease: X-linked spondyloepimetaphyseal dysplasia
Species: Homo sapiens
Database: GenCC gene-disease validity submissions
Identifier: MONDO:0010248

Genes (1):
- BGN (biglycan): limited (x-linked, Ambry Genetics); strong (x-linked, Labcorp Genetics (formerly Invitae)) PMID:9731537 PMID:17502576; supportive (x-linked, Orphanet) PMID:27236923; strong (x-linked, G2P) PMID:27236923
